prostate adenocarcinoma
Rattus norvegicus, Alliance of Genome Resources disease annotations

A prostate carcinoma that derives from epithelial cells of glandular origin.

Identifier: DOID:2526
Synonyms: adenocarcinoma of prostate; prostatic adenocarcinoma
Parent terms: is a prostate carcinoma; is a adenocarcinoma
Evidence codes: IDA direct assay; IEA electronic annotation; IEP expression pattern; IMP mutant phenotype

Associated genes (35):
- Adipoq (adiponectin, C1Q and collagen domain containing): implicated via orthology, IEA based on ADIPOQ (Hsa)
- Adipor1 (adiponectin receptor 1): implicated via orthology, IEA based on ADIPOR1 (Hsa)
- Akt1 (AKT serine/threonine kinase 1): implicated via orthology, IEA based on AKT1 (Hsa)
- Akt2 (AKT serine/threonine kinase 2): implicated via orthology, IEA based on AKT2 (Hsa)
- Akt3 (AKT serine/threonine kinase 3): implicated via orthology, IEA based on AKT3 (Hsa)
- Ar (androgen receptor): implicated, IDA PMID:18439064 | implicated via orthology, IEA based on AR (Hsa)
- Bin1 (bridging integrator 1): implicated via orthology, IEA based on BIN1 (Hsa)
- Braf (B-Raf proto-oncogene, serine/threonine kinase): implicated via orthology, IEA based on BRAF (Hsa)
- Camk2n1 (calcium/calmodulin-dependent protein kinase II inhibitor 1): implicated via orthology, IEA based on CAMK2N1 (Hsa)
- Ccnb1 (cyclin B1): marker via orthology, IEA based on CCNB1 (Hsa)
- Cd9 (CD9 molecule): implicated via orthology, IEA based on CD9 (Hsa)
- Clu (clusterin): marker, IEP PMID:24118288
- Creb3l4 (cAMP responsive element binding protein 3-like 4): marker via orthology, IEA based on CREB3L4 (Hsa)
- Fgf2 (fibroblast growth factor 2): implicated via orthology, IEA based on FGF2 (Hsa)
- Grb2 (growth factor receptor bound protein 2): implicated via orthology, IEA based on GRB2 (Hsa)
- Igf1r (insulin-like growth factor 1 receptor): implicated via orthology, IEA based on IGF1R (Hsa) | implicated, IMP PMID:8692980
- Ikbkb (inhibitor of nuclear factor kappa B kinase subunit beta): implicated via orthology, IEA based on IKBKB (Hsa)
- Ilk (integrin-linked kinase): marker via orthology, IEA based on ILK (Hsa)
- Insr (insulin receptor): implicated via orthology, IEA based on INSR (Hsa)
- Jun (Jun proto-oncogene, AP-1 transcription factor subunit): marker via orthology, IEA based on JUN (Hsa)
- Kdr (kinase insert domain receptor): marker via orthology, IEA based on KDR (Hsa) | marker, IEP PMID:20808233
- Map2k1 (mitogen activated protein kinase kinase 1): implicated, IDA PMID:12688676
- Mapk1 (mitogen activated protein kinase 1): implicated via orthology, IEA based on MAPK1 (Hsa)
- Myc (MYC proto-oncogene, bHLH transcription factor): implicated via orthology, IEA based on MYC (Hsa)
- Ncoa2 (nuclear receptor coactivator 2): implicated via orthology, IEA based on NCOA2 (Hsa)
- Nfkbia (NFKB inhibitor alpha): marker via orthology, IEA based on NFKBIA (Hsa)
- Pam (peptidylglycine alpha-amidating monooxygenase): marker via orthology, IEA based on PAM (Hsa)
- Pdgfa (platelet derived growth factor subunit A): marker via orthology, IEA based on PDGFA (Hsa)
- Pdgfra (platelet derived growth factor receptor alpha): marker via orthology, IEA based on PDGFRA (Hsa)
- Pik3cb (phosphatidylinositol-4,5-bisphosphate 3-kinase, catalytic subunit beta): implicated via orthology, IEA based on PIK3CB (Hsa)
- Prkcq (protein kinase C, theta): marker, IEP PMID:8180127
- Raf1 (Raf-1 proto-oncogene, serine/threonine kinase): implicated via orthology, IEA based on RAF1 (Hsa)
- Rela (RELA proto-oncogene, NF-kB subunit): marker via orthology, IEA based on RELA (Hsa)
- Stat1 (signal transducer and activator of transcription 1): implicated via orthology, IEA based on STAT1 (Hsa)
- Stat4 (signal transducer and activator of transcription 4): implicated via orthology, IEA based on STAT1 (Hsa)
